Organism: Mus musculus
Source: MSigDB 2026.2.Mm, GO biological process

Members (8):
Adamtsl2, Agr2, Cmtm6, Foxp1, Foxp4, Hoxa5, Spdef, Wnt7b

Gene set: GOBP_LOBAR_BRONCHUS_DEVELOPMENT
lobar bronchus development
Exact source: GO:0060482
